NFIL3 (nuclear factor, interleukin 3 regulated)
Homo sapiens, ChEA3 tissue library, lung

Content: genes co-expressed with the factor in samples of this tissue

Co-expressed genes (300):
MAP3K8, GNA13, SLC2A3, NFKB1, PNRC1, LITAF, DEDD2, CYRIA, SLC15A4, SMAP2, IRF8, IER5, PPP1R15A, PELI1, BCL3, CSRNP1, HSPA6, HSPA7, CREM, ITPRIP, CSGALNACT2, PLCL2, NOD2, SIAH2, FRAT2,
TNFRSF1B, HBP1, RELB, DNAJB1, RAB8B, ZC3H12A, PIM3, LYN, MAP2K3, DNAJB9, SYTL3, NFKBIZ, MYLIP, STAT5A, RIN3, NFKBIE, BCL2A1, DUSP1, PIK3AP1, DUSP10, RNF19B, RIPK2, CD83, SRGN, PLEKHO2,
THEMIS2, PHF1, TREM1, NFKBIA, ZHX2, TASL, PDE4A, FTH1, AC125232.1, STX11, CYTIP, PITPNC1, DUSP2, JMJD6, PTGER4, RASSF5, CREBRF, NR4A2, ANKRD37, HSPA1A, PILRA, UBC, PPTC7, DPEP2, ADAM8,
GBP2, CHPT1, NDEL1, CD300A, RNF130, PIM1, FGR, PPP3CC, ELL, MGAT1, RGS2, RNF10, SERTAD1, UBE2D3, LIPN, NFKBID, IRF1, TMCC3, FPR2, HECA, UBAP1, SESN1, TRBJ2-2, EFHD2, KLF6,
NCF4, BTG1, KIR2DP1, MAP3K3, P4HA1, SIGLEC7, RP11-651P23.4, CLEC2B, GNAI2, ZNF410, C3AR1, SELENOK, PPP1R15B, IFNGR2, PLIN2, FPR1, BHLHE40, ARID5A, NRBF2, FBXL14, NCF1C, ADORA2A, ALKBH5, FEM1C, FEZ1,
RAB20, CD53, PNPLA8, ALOX5AP, IRAK2, S1PR5, SMAD7, AQP9, RP11-61L23.2, CCRL2, TLR1, DDIT4, CD86, CCDC117, WTAP, HILPDA, BMAL1, SLC31A2, BCL6, RHBDD2, ID2, THBD, C1orf162, ACSL1, MXD1,
LILRB3, HSPA1B, ITPKB, CHST7, TRBJ2-1, SIK3, GCH1, XCL1, TNIP2, TNFRSF18, CCSER2, TNFSF9, INSIG1, NCF1B, FOSL2, JUNB, GTPBP1, SLC7A5P2, ZDHHC18, NINJ1, KIR3DL2, PLEKHF2, NCF1, SAMSN1, MS4A4A,
SIGLEC5, SNX10, GNA15, FAM89A, KLF11, AGTPBP1, BTG3, FAM53C, GCHFR, LCP1, TRBJ2-4, OTUD1, ABCG1, ORAI1, ZNF331, ZBTB2, JAZF1, TERF2IP, CYTH1, FBXL15, LRRC25, RP11-887P2.3, CNOT8, TFEB, XCL2,
RALGDS, HCAR2, PLK3, STAT5B, SLC71A1, KIR2DL3, PRKCH, IL3RA, METRNL, SLC49A3, RNASET2, STK17A, ABHD17A, NSMCE3, GS1-124K5.12, PLEKHB2, SH2D1B, ADGRG3, TAP1, HCK, ZFP36, CDADC1, TXNDC11, KLHL21, NFATC1,
FOXO1, BLTP3B, GPR84, TGFBR3, ARL4C, TRGJP, IL10RB, HBEGF, CCNG2, PTP4A1, GPR137B, TIFA, PDE4B, DENND5A, PIK3R5, TRDC, CXCL16, SECTM1, SIPA1, MMP19, C5AR1, GADD45B, CD7, JAK1, IL12RB2,
VSIG4, CD300LF, ITGB2, CHSY1, C17orf107, CXCL3, LAT2, CTBS, FIG4, TSC22D3, ERP44, FES, OSM, PREX1, ADGRE3, RNF13, TOM1, FCGR3A, SAT1, RELT, IFNGR1, RLF, ARF6, NR4A3, CXCL8,
TYROBP, TMEM167B, MXI1, SIAH1, RUNX3, GPBP1, CYP27A1, GLUL, CCL3, LONRF1, CCDC69, IL1RN, ZNF394, SOWAHD, TLE4, SIRPB1, RPS6KA1, GK, TLR4, OLR1, GRB2, LPAR2, ISG20, FCER1G, PTGS2
